Organism: Saccharomyces cerevisiae S288C
Source: Gene Ontology annotations
Aspect: biological process
Evidence codes: IMP mutant phenotype

Genes annotated directly (2):
- MOT1 (DNA-binding ATPase): involved in, IMP PMID:15861138; IMP PMID:21976730
- NCB2 (negative cofactor 2 transcription regulator complex subunit NCB2): involved in, IMP PMID:21976730

Further genes annotated to more specific terms (13):
BUR6 DST1 ESS1 GCN4 POB3 RPT1 RPT3 RPT4 RPT5 RPT6 SGF73 SPT16 SUB1

GO term: regulation of RNA polymerase II transcription preinitiation complex assembly
Any process that modulates the frequency, rate or extent of RNA polymerase II transcriptional preinitiation complex assembly.
Identifier: GO:0045898
Synonyms: regulation of RNA polymerase II transcriptional pre-initiation complex assembly; regulation of RNA polymerase II transcriptional pre-initiation complex biosynthesis; regulation of RNA polymerase II transcriptional preinitiation complex assembly
Parent terms: is a regulation of protein-containing complex assembly; is a regulation of transcription initiation by RNA polymerase II
Regulates: regulates RNA polymerase II preinitiation complex assembly
Child terms with annotated genes: negative regulation of RNA polymerase II transcription preinitiation complex assembly (2); positive regulation of RNA polymerase II transcription preinitiation complex assembly (12)
